Organism: Rattus norvegicus
Source: Rat Genome Database disease ontology annotations
Evidence codes: ISO sequence orthology

Genes annotated directly (1):
- Rnh1 (ribonuclease/angiogenin inhibitor 1): susceptibility, ISO from OMIM

Disease: encephalitis, acute, infection-induced, 12
An autosomal recessive disorder characterized by episodic acute encephalopathy associated with infections and febrile illness. Patients present with neurologic symptoms in the first months or years of life, usually after normal early development. Susceptibility to infection-induced acute encephalitis-12 is caused by homozygous or compound heterozygous mutation in the RNH1 gene on chromosome 11p15.
Identifier: DOID:9009449
Synonyms: ANE2
Parent terms: is a encephalitis
